DNA/DNA annealing activity (GO:1990814)
Homo sapiens, miEAA, GO Annotations indirect mature

microRNAs (7):
- hsa-miR-409-3p
- hsa-miR-192-5p
- hsa-miR-26b-5p
- hsa-miR-92a-3p
- hsa-miR-193b-3p
- hsa-miR-615-3p
- hsa-miR-215-5p
